abnormal atrioventricular cushion morphology
Mus musculus, Mouse Genome Informatics, Mammalian Phenotype annotations of single-gene genotypes

any structural anomaly of the mounds of embryonic connective tissue that bulge into the fetal atrioventricular canal; these mounds eventually fuse to form the valves between the right and left atrioventricular orifices and the atrioventricular septum

Identifier: MP:0000297
Parent terms: is a abnormal fetal atrioventricular canal morphology
Child terms with annotated genes: absent atrioventricular cushions (15); failure of atrioventricular cushion closure (9); decreased atrioventricular cushion size (18); increased atrioventricular cushion size (11)

Genes whose perturbation gives this phenotype (37):
- Ackr3 (atypical chemokine receptor 3): Ackr3<tm1.1Fma>/Ackr3<tm1.1Fma> PMID:17804806; Ackr3<tm1.1Twb>/Ackr3<tm1.1Twb> PMID:21246655
- Actn4 (actinin alpha 4): Actn4<tm1a(EUCOMM)Wtsi>/Actn4<tm1a(EUCOMM)Wtsi>
- Adam19 (ADAM metallopeptidase domain 19): Adam19<tm1Asf>/Adam19<tm1Asf> PMID:14975714
- B9d2 (B9 protein domain 2): B9d2<tm1a(EUCOMM)Wtsi>/B9d2<tm1a(EUCOMM)Wtsi>
- Baiap2 (brain-specific angiogenesis inhibitor 1-associated protein 2): Baiap2<Gt(XG757)Byg>/Baiap2<Gt(XG757)Byg> PMID:28067313
- Cirsr (corepressor of RBPJ and splicing regulator): Cir1<tm3a(KOMP)Wtsi>/Cir1<tm3a(KOMP)Wtsi>
- Cited2 (Cbp/p300-interacting transactivator, with Glu/Asp-rich carboxy-terminal domain, 2): Cited2<tm1Jpmb>/Cited2<tm1Jpmb> PMID:15750185
- Col4a2 (collagen, type IV, alpha 2): Col4a2<em1(IMPC)Wtsi>/Col4a2<em1(IMPC)Wtsi>
- Cybb (cytochrome b-245, beta polypeptide): Cybb<tm1Din>/? PMID:32655758
- Dnah5 (dynein, axonemal, heavy chain 5): Dnah5<b2b002Clo>/Dnah5<b2b002Clo>
- Epha3 (Eph receptor A3): Epha3<tm1Abn>/Epha3<tm1Abn> PMID:17046737
- Fn1 (fibronectin 1): Fn1<tm4Hyn>/Fn1<tm4Hyn> PMID:17706958
- Gja5 (gap junction protein, alpha 5): Gja5<tm1Paul>/Gja5<tm1Paul> PMID:12842919
- Hand2 (heart and neural crest derivatives expressed 2): Hand2<tm2Eno>/Hand2<tm2Eno> PMID:19211672
- Hhex (hematopoietically expressed homeobox): Hhex<tm1Cwb>/Hhex<tm1Cwb> PMID:15459110
- Ift25 (intraflagellar transport 25): Ift25<tm1a(EUCOMM)Wtsi>/Ift25<tm1a(EUCOMM)Wtsi> PMID:22595669; Ift25<tm1b(EUCOMM)Wtsi>/Ift25<tm1b(EUCOMM)Wtsi> PMID:22595669
- Ift27 (intraflagellar transport 27): Ift27<tm1b(EUCOMM)Hmgu>/Ift27<tm1b(EUCOMM)Hmgu> PMID:25446516
- Invs (inversin): Invs<inv>/Invs<inv> PMID:9664638
- Jup (junction plakoglobin): Jup<tm1Kem>/Jup<tm1Kem> PMID:8954745
- Ltap1 (lipid transport auxiliary protein 1): 4933434E20Rik<tm1a(EUCOMM)Wtsi>/4933434E20Rik<tm1a(EUCOMM)Wtsi>
- Morc2a (microrchidia 2A): Morc2a<em1(IMPC)Wtsi>/Morc2a<em1(IMPC)Wtsi>
- Myl7 (myosin, light polypeptide 7, regulatory): Myl7<tm1(cre)Krc>/Myl7<tm1(cre)Krc> PMID:14573518
- Nf1 (neurofibromin 1): Nf1<tm1Fcr>/Nf1<tm1Fcr> PMID:7926784
- Npat (nuclear protein in the AT region): Npat<tm1b(EUCOMM)Wtsi>/Npat<tm1b(EUCOMM)Wtsi>
- Nrg1 (neuregulin 1): Nrg1<tm1Leth>/Nrg1<tm1Leth> PMID:8643489
- Pitx2 (paired-like homeodomain transcription factor 2): Pitx2<tm1Kki>/Pitx2<tm1Kki> PMID:10572050; Pitx2<tm3.1Jfm>/Pitx2<tm3.1Jfm> PMID:12397115; Pitx2<tm1Hmd>/Pitx2<tm1Hmd> PMID:16835440
- Rpgrip1l (Rpgrip1-like): Rpgrip1l<tm1a(EUCOMM)Wtsi>/Rpgrip1l<tm1a(EUCOMM)Wtsi>
- Rxra (retinoid X receptor alpha): Rxra<tm1Rev>/Rxra<tm1Rev> PMID:8823298
- Senp2 (SUMO/sentrin specific peptidase 2): Senp2<Gt(AN0727)Wtsi>/Senp2<Gt(AN0727)Wtsi> PMID:20417598
- Sh3pxd2a (SH3 and PX domains 2A): Sh3pxd2a<tm1b(EUCOMM)Wtsi>/Sh3pxd2a<tm1b(EUCOMM)Wtsi>
- Shc1 (src homology 2 domain-containing transforming protein C1): Shc1<tm1Paw>/Shc1<tm1Paw> PMID:10809671
- Slc20a2 (solute carrier family 20, member 2): Slc20a2<tm1a(EUCOMM)Wtsi>/Slc20a2<tm1a(EUCOMM)Wtsi>
- Smad7 (SMAD family member 7): Smad7<tm1.1Shou>/Smad7<tm1.1Shou> PMID:18952608
- Smarcd3 (SWI/SNF related BAF chromatin remodeling complex subunit D3): Smarcd3<tm1.2Bbr>/Smarcd3<tm1.2Bbr> PMID:29183906
- Smg9 (SMG9 nonsense mediated mRNA decay factor): Smg9<tm1b(EUCOMM)Wtsi>/Smg9<tm1b(EUCOMM)Wtsi>
- Sox7 (SRY (sex determining region Y)-box 7): Sox7<tm1.1Dsco>/Sox7<tm1.1Dsco> PMID:37000005
- Tgfb2 (transforming growth factor, beta 2): Tgfb2<tm1Doe>/Tgfb2<tm1Doe> PMID:11390347

Further genes annotated to more specific terms (40):
Acvrl1 Aldh1a2 Bmp10 Carm1 Ccn1 Ccn3 Chd7 Creld1 Csde1 Cxadr Ece1 Elp1 Erbb2 Erbb3 Erbb4 Fbxw7as1 Foxp1 Gjc1 Has2 Klf3 Map2k5 Myh10 Nfatc1 Nkx2-5 Pdpn
Pepd Pkd1 Ptpn11 Ptprj Rbm24 Slc8a1 Snai2 Tbx2 Tbx5 Tll1 Tnnt2 Vcan Vcl Wnt4 Zfpm2
